Organism: Xenopus tropicalis
Source: Alliance of Genome Resources disease annotations
Evidence codes: IEA electronic annotation

Associated genes (1):
- zic3 (Zic family member 3): implicated via orthology, IEA based on ZIC3 (Hsa)

Disease: visceral heterotaxy 1
A visceral heterotaxy that is characterized by randomization of the placement of visceral organs, including the heart, lungs, liver, spleen, and stomach and that has material basis in mutation in the ZIC3 gene on chromosome Xq26.
Identifier: DOID:0051016
Synonyms: congenital heart defects, multiple types, 1, X-Linked; dextrocardia with other cardiac malformations; Heterotaxy, Visceral, 1, X-Linked; Heterotaxy, Visceral, X-Linked; HTX1; laterality, X-linked
Parent terms: is a visceral heterotaxy; is a X-linked recessive disease; is a Congenital Heart Defects, X-Linked; is a Congenital Heart Defects, Multiple Types; is a dextrocardia
